MP_ABNORMAL_PYRAMIDAL_NEURON_DENDRITE_MORPHOLOGY
Mus musculus, MSigDB 2026.2.Mm, Mammalian Phenotype Ontology

structural anomaly of the highly branched tree-like process of the neurons that have a pyramid-shaped soma with the apex and an apical dendrite pointed toward the pial surface and other dendrites and an axon emerging from the base

Exact source: MP:0020337

Members (22):
Adap1, Arhgef9, Caln1, Csmd3, Dnajc30, Elp6, Gprasp2, Inka2, Ireb2, Kctd13, Kdm5c, Kif20b, Kif21b, Lrfn2, Lrrc7, Nexmif, Pik3r4, Sctr, Smc3, Twnk, Vrk2, Vrk3
